microRNA set: GGH
Species: Homo sapiens
Database: miEAA, NPInter mature

microRNAs (3):
hsa-miR-376a-3p, hsa-miR-409-5p, hsa-miR-376b-3p
